Organism: Homo sapiens
Source: miEAA, GO Annotations indirect mature

microRNAs (180):
hsa-miR-196b-5p, hsa-miR-526b-5p, hsa-miR-21-5p, hsa-miR-378a-3p, hsa-miR-365b-3p, hsa-miR-7153-3p, hsa-miR-95-5p, hsa-miR-221-3p, hsa-miR-199a-3p, hsa-miR-4694-3p, hsa-miR-4757-3p, hsa-miR-8064, hsa-miR-1236-3p, hsa-miR-340-5p, hsa-miR-3685, hsa-miR-378e, hsa-miR-6824-3p, hsa-miR-188-5p, hsa-miR-640, hsa-miR-146a-5p, hsa-miR-125a-5p, hsa-miR-4667-3p, hsa-miR-4438, hsa-miR-208a-5p, hsa-miR-6817-3p,
hsa-miR-4755-3p, hsa-miR-4495, hsa-miR-4448, hsa-miR-3667-3p, hsa-miR-942-5p, hsa-miR-6866-3p, hsa-miR-422a, hsa-miR-4795-3p, hsa-miR-193b-3p, hsa-miR-26b-5p, hsa-miR-155-5p, hsa-miR-4469, hsa-miR-6516-3p, hsa-miR-330-5p, hsa-miR-4268, hsa-miR-374b-5p, hsa-let-7i-5p, hsa-miR-19a-3p, hsa-miR-8485, hsa-miR-30b-5p, hsa-miR-5690, hsa-miR-302c-3p, hsa-miR-30c-5p, hsa-miR-184, hsa-miR-4638-3p,
hsa-miR-637, hsa-miR-1468-3p, hsa-miR-3140-3p, hsa-miR-4689, hsa-miR-143-3p, hsa-miR-3658, hsa-miR-92a-3p, hsa-miR-6821-3p, hsa-miR-30a-5p, hsa-miR-4528, hsa-miR-6077, hsa-miR-3190-5p, hsa-miR-501-5p, hsa-miR-32-5p, hsa-miR-4659a-3p, hsa-miR-448, hsa-miR-3191-5p, hsa-miR-105-5p, hsa-miR-23a-3p, hsa-miR-6867-3p, hsa-miR-6503-3p, hsa-miR-378d, hsa-miR-23c, hsa-miR-125b-5p, hsa-miR-365a-3p,
hsa-miR-6873-3p, hsa-miR-496, hsa-miR-3116, hsa-miR-192-5p, hsa-miR-99a-5p, hsa-miR-149-5p, hsa-miR-6715b-3p, hsa-miR-149-3p, hsa-miR-6764-3p, hsa-miR-6885-3p, hsa-miR-542-3p, hsa-miR-4685-3p, hsa-miR-335-5p, hsa-miR-3187-3p, hsa-miR-127-5p, hsa-miR-126-3p, hsa-miR-146b-5p, hsa-miR-6790-3p, hsa-miR-409-3p, hsa-miR-302a-3p, hsa-miR-8079, hsa-miR-1-3p, hsa-miR-6131, hsa-miR-22-3p, hsa-miR-378i,
hsa-miR-4529-5p, hsa-miR-378a-5p, hsa-miR-4724-3p, hsa-miR-548g-3p, hsa-miR-625-3p, hsa-miR-6806-3p, hsa-miR-378f, hsa-miR-7-5p, hsa-miR-27a-5p, hsa-miR-4279, hsa-miR-100-5p, hsa-miR-7110-3p, hsa-miR-3611, hsa-miR-92b-3p, hsa-miR-3124-3p, hsa-miR-6872-3p, hsa-miR-30d-5p, hsa-miR-1245a, hsa-miR-181b-2-3p, hsa-miR-6513-3p, hsa-miR-4659b-3p, hsa-miR-4738-3p, hsa-miR-7975, hsa-miR-34a-5p, hsa-miR-382-3p,
hsa-miR-5571-3p, hsa-miR-3928-5p, hsa-miR-1470, hsa-miR-378c, hsa-miR-4282, hsa-miR-3663-5p, hsa-miR-451a, hsa-miR-192-3p, hsa-miR-302b-3p, hsa-miR-384, hsa-miR-185-3p, hsa-miR-130a-5p, hsa-miR-378h, hsa-let-7b-5p, hsa-miR-6843-3p, hsa-miR-4713-5p, hsa-miR-133b, hsa-miR-5088-3p, hsa-miR-203a-3p, hsa-miR-208b-5p, hsa-miR-7151-3p, hsa-miR-629-3p, hsa-miR-378b, hsa-miR-138-5p, hsa-miR-708-5p,
hsa-miR-2681-5p, hsa-miR-3185, hsa-miR-4768-5p, hsa-miR-185-5p, hsa-miR-206, hsa-miR-6833-3p, hsa-miR-661, hsa-miR-10b-5p, hsa-miR-3163, hsa-miR-630, hsa-miR-494-3p, hsa-miR-455-5p, hsa-miR-518c-5p, hsa-miR-4698, hsa-miR-654-3p, hsa-miR-30e-5p, hsa-miR-4287, hsa-miR-6807-5p, hsa-miR-4742-3p, hsa-miR-6848-3p, hsa-miR-5571-5p, hsa-miR-7113-3p, hsa-miR-302d-3p, hsa-miR-495-3p, hsa-miR-6845-3p,
hsa-miR-7843-3p, hsa-miR-6772-3p, hsa-miR-23b-3p, hsa-miR-326, hsa-miR-155-3p

microRNA set: cellular response to oxidised low-density lipoprotein particle stimulus (GO:0140052)
